Cell type: B cell, Ascending aorta
Species: Mus musculus
Database: CellMarker 2.0
Cell Ontology: CL:0000236
Papers: Vascular Smooth Muscle Cell Subpopulations and Neointimal Formation in Mouse Models of Elastin Insufficiency. Arteriosclerosis, thrombosis, and vascular biology 2021 (PMID 34587758)
Tissue: Ascending aorta
Condition: normal

Marker genes (3):
- Cd79a (CD79A antigen (immunoglobulin-associated alpha)): experiment (PMID 34587758)
- Igkc (immunoglobulin kappa constant): experiment (PMID 34587758)
- Ms4a: experiment (PMID 34587758)
